Set: MDA-MB-415
Species: Homo sapiens
Database: Harmonizome dataset COSMIC Cell Line Gene Mutation Profiles
Description: disease: adenocarcinoma (mammary gland primary) (Cell Line Ontology, CLO_0007637)
Set type: cell line
Association: gene-cell line associations by mutation of gene in cell line
Measurement: gene mutation by data aggregation

Genes (487):
FRMD4B, DGKG, EPSTI1, UQCRC2, PPP1R12C, CNR1, DAB2IP, XRCC3, CPOX, LY75, RYR1, SLC6A11, ZFP30, KRTAP3-3, KDM2B, PLK2, WDR44, WDR87, SLC22A13, CAMSAP1, PRKCSH, SPATA20, PBRM1, AKAP8, KIF26B,
RASGRF2, DNAH14, SFMBT2, QRICH2, SULT1B1, ESRP1, HPSE2, FBXO44, AGBL1, CSRNP1, ZNF609, ADGRF4, ATF7IP2, DSG4, CEP162, DOT1L, CA5A, OTOA, PRR12, ZNRF4, CNOT1, SGTB, CRISPLD2, CARD11, PKD1L1,
ZNF12, DLGAP4, SLC22A11, MIDN, TNFRSF14, RFK, PPAT, DNAH9, FAM111B, SLC2A9, SLC6A14, IL4R, USP3, CTTN, ADGRL2, PLXNA2, MAP3K1, ESPL1, TNIP1, DST, PDE4DIP, CNST, FLT1, HMCN1, SGIP1,
BLMH, UPF1, UBQLN1, GNA13, SPHKAP, TRIM69, EMX2, SPATA31D1, AHNAK2, PCDH15, PRKCB, PNCK, ACP2, ARHGAP15, DPP6, DGKD, CDH9, HMGXB3, GMIP, GOLGB1, FKBP10, HCCS, GMNC, PCLO, TCEAL3,
ARFGEF3, PHACTR1, TSPAN31, IGSF8, USH2A, NCAM2, P3H2, BOLA1, BABAM1, MAGEF1, GCKR, MIA3, RANBP17, CLSPN, IL27RA, ATXN2L, CDK11B, CC2D1A, TNN, GRK5, KPNA5, GPR39, FSD1, CCDC88B, SMG5,
NAB1, ANKIB1, MAP2K4, SLC22A9, TRIM28, DCDC1, PCDHGB2, BRINP3, LARP1, ZNF436, PLCB1, SH3KBP1, TNRC6A, SNRPA1, ABCA9, PRUNE2, OR10A4, GPBP1L1, AGAP6, MYCBP, CPNE5, UQCC1, ST6GALNAC2, MAP3K3, CD44,
LRP5, CHMP4A, GLCCI1, MAP3K15, UPRT, SHANK2, TP53, PLCD1, ZDHHC22, ESF1, CSMD2, SLCO6A1, CRTAP, SMIM11P1, MAGEC1, MIOX, HEY2, VPS41, PLCH1, KRT6A, RGPD3, SYN1, GPRC6A, PAF1, NFASC,
WASHC4, TMC7, VPS39, SPART, ARK2C, CHD1, ABCC11, SYCP1, GLB1, GARIN3, SETD2, DOCK7, CEP170, AK8, ZNF234, TTLL13, CTSG, GCN1, RAD50, ZNF398, LRRN2, BEND2, COX7A2L, NHERF4, SEZ6L,
FRMD4A, MYH4, DZANK1, APBA2, TCHP, FAM89B, SMPX, RHOU, DNAH5, ZFP69, EPC2, FBXL19, PCDHGA5, OR10S1, CCDC152, THUMPD2, FAM9C, CWF19L1, RIC8B, RASSF6, PHLPP2, OPN1MW, SLC8B1, ACSS3, CDK5RAP1,
SNCAIP, NRCAM, C9, LMX1B, SREK1, HDAC9, HTR4, VPS13A, EHD4, INTS1, ZIM3, POU6F2, SF3B3, ITIH2, FGFR4, FBXO21, CACNG3, RFPL3, CTNND1, GRIK3, IFFO2, MAP3K10, DNAH11, GAK, TGM1,
SLIT3, MUC16, UHMK1, MSH3, OAZ1, TRIM16, MED9, FLG, PSD4, NTSR1, OR7G2, ANKRD17, NUDT17, PCDHA4, PRAMEF1, CHD7, HOXD12, MUC4, ARHGEF11, EVI5, USF3, CEACAM21, GDF9, PTEN, AFF1,
FAM120A, OR51B6, ATXN3, DCK, PTPN23, LIN37, USP54, TTN, ACO2, FRYL, ITPRIPL2, NRXN2, NLRP13, FHAD1, KIT, KCTD6, REXO1, SELL, PTPRN2, MET, PTK7, MROH1, EPS8L3, PSMD1, SCUBE1,
MAGEA12, ITGA8, SCAMP4, ABCC12, SNAP91, CLTCL1, PLXNB3, CPS1, ZNF729, TRIP13, PBXIP1, SLC6A5, FAM186B, STAG2, CUL7, SIPA1L3, KDM3B, MUC5B, TRRAP, SALL2, UBE2R2, CAPN11, DSP, ZNF568, ZNF250,
ANOS1, DRC1, KRTAP4-5, HRC, ADAM22, MAPK4, ABCG4, DCTN1, PIEZO2, EFHB, REV3L, POLR2A, TLE1, RREB1, ARHGAP24, DUSP21, TYW3, PRKAG2, SLC1A7, PPARGC1B, LTBP1, GPR149, CASP2, SULF2, ERP27,
HMMR, DOCK1, EML4, HGFAC, ZNF584, DRC9, CAMSAP2, UEVLD, LRCH2, PLEKHO2, ABCG2, KANSL1, CDK7, A1BG, FHOD3, RPL19, OR2AG1, NEB, SEC14L6, PTPRH, HERC4, NLE1, CDON, OBSCN, OR7C2,
MDGA2, RNF128, LHFPL5, AVL9, HUWE1, ITGA7, ZNF506, KIF5A, CRB1, MDS2, KANK1, GTF2H3, CYTH4, DNAH17, IL33R, EFCAB11, CASP8, PPP1R16B, MAGEB1, FCHO1, ASB11, SLC25A23, OR4C3, CACNB1, MRPL20,
PIWIL1, BAZ2A, WDR62, WDR81, LILRA6, MLANA, YEATS2, ITGA3, RCN2, ARHGAP22, HIPK4, RPL39L, CCDC150, CDH15, DNASE1L3, NINL, NUAK2, SSC5D, SLC45A2, IGFN1, IMPG1, ATP2C1, NOM1, MUC5AC, AKR1C1,
SLITRK4, UBE2L6, CLPTM1, SEMA6A, ZNF423, SPDL1, SUSD5, PRRC2C, ZNF345, SLC16A5, ADGRV1, ATP9B, GBA2, KRT6C, ZNF630, RAB42, FHIP1B, PHF20, LTV1, ARHGAP39, DPCD, GRIN2A, SELP, CSF1R, CYFIP2,
ADRB3, SPATA31D4, KLC1, CCN4, CEP128, RGS4, YTHDF2, KIAA1217, DIAPH2, SPI1, USP35, ZNF793, EVPL, NES, ZNF182, MED1, RASSF3, CADPS2, PRDM11, HERC2, ABCC1, CATSPER4, AGAP1, SYNE1, ATRNL1,
CACNA1A, MUC6, MBD5, KIAA1671, IGSF22, ACVR2A, NTHL1, HSF5, HIVEP2, CYP2B6, MAPK1, TOP3B
